ureteric peristalsis
Rattus norvegicus, Gene Ontology annotations

A wavelike sequence of involuntary muscular contraction and relaxation that passes along the ureter, impelling the contents onwards. The ureter is one of a pair of thick-walled tubes that transports urine from the kidney pelvis to the urinary bladder.

Identifier: GO:0072105
Parent terms: is a ureter smooth muscle contraction; is a peristalsis
Aspect: biological process
Evidence codes: IMP mutant phenotype; ISO sequence orthology

Genes annotated directly (2):
- Trpa1 (transient receptor potential cation channel, subfamily A, member 1): involved in, IMP PMID:33232544
- Tshz3 (teashirt zinc finger homeobox 3): involved in, ISO
